Gene set: TG(18:3(6Z,9Z,12Z)/22:4(7Z,10Z,13Z,16Z)/22:5(7Z,10Z,13Z,16Z,19Z))
Species: Homo sapiens
Database: Harmonizome dataset HMDB Metabolites of Enzymes
Link: http://www.hmdb.ca/metabolites/HMDB53150
Set type: metabolite
Association: protein-metabolite associations by manual literature curation
Measurement: association by literature curation

Genes (34):
MGLL, PLB1, CD36, APOA1, LPL, CES1, CEL, LIPE, SLC27A1, MOGAT3, PNLIPRP2, APOA5, CETP, MTTP, PNPLA3, DGAT2, MOGAT1, P4HB, LIPF, DGAT1, APOE, PNLIP, APOA4, MOGAT2, PNPLA4,
LIPC, PNLIPRP1, APOB, LIPG, CPT2, CPT1B, CPT1A, APOC3, LIPA
